TAF8 (Saccharomyces cerevisiae): relations recorded in curated interaction databases

TAF8 interacts with CCR4 (BioGRID) [PMID 29158339]; HAP2 (IntAct) [PMID 21179020]; MED4 (IntAct) [PMID 16429126]; SSA1 (IntAct) [PMID 19536198]; SSA2 (IntAct) [PMID 16429126, 19536198]; TAF1 (IntAct/BioGRID) [PMID 10788514, 12052880, 12138208, 12215531, 12840001, 16407318 and 6 more]; TAF10 (IntAct/BioGRID) [PMID 10688190, 10788514, 11238921, 11533254, 11940675, 12052880 and 4 more]; TAF11 (IntAct/BioGRID) [PMID 10788514, 12052880, 12138208, 15060133, 16429126]; TAF12 (IntAct/BioGRID) [PMID 10788514, 12052880, 12138208, 12840001, 16429126, 21734642]; TAF13 (IntAct/BioGRID) [PMID 10788514, 12052880, 12138208, 15448131, 29111974]; TAF2 (IntAct/BioGRID) [PMID 10788514, 11805826, 12052880, 12138208, 16429126, 16554755 and 1 more]; TAF3 (IntAct/BioGRID) [PMID 10788514, 12052880, 12138208, 16429126]; TAF4 (IntAct/BioGRID) [PMID 7667272, 10788514, 12052880, 12138208, 12582245, 16429126]; TAF5 (IntAct/BioGRID) [PMID 10788514, 12052880, 12138208, 12840001, 16429126, 21734642]; TAF6 (IntAct/BioGRID) [PMID 10788514, 12052880, 12138208, 12582245, 12840001, 16429126 and 1 more]; TAF7 (IntAct/BioGRID) [PMID 10788514, 12052880, 12138208, 16429126]; TAF9 (IntAct/BioGRID) [PMID 10788514, 12052880, 12138208, 16429126, 21734642].
TAF8 is in a complex with TAF1 (IntAct) [PMID 12093743, 14681455]; TAF10 (IntAct) [PMID 12093743, 14681455]; TAF11 (IntAct) [PMID 12093743, 14681455]; TAF12 (IntAct) [PMID 12093743, 14681455]; TAF13 (IntAct) [PMID 12093743, 14681455]; TAF2 (IntAct) [PMID 12093743, 14681455]; TAF3 (IntAct) [PMID 12093743, 14681455]; TAF4 (IntAct) [PMID 12093743, 14681455]; TAF5 (IntAct) [PMID 12093743, 14681455]; TAF6 (IntAct) [PMID 12093743, 14681455]; TAF7 (IntAct) [PMID 12093743, 14681455]; TAF9 (IntAct) [PMID 12093743, 14681455].